Organism: Homo sapiens
Source: Harmonizome dataset GO Biological Process Annotations
Set type: biological process
Association: gene-biological process associations from curated gene annotations
Measurement: association by literature curation

Genes (14):
CTPS1, CTPS2, NME1, NME3, NME4, NME5, NME6, NME7, NME8, NME9, RP2, UCK1, UCK2, UCKL1

Gene set: ctp metabolic process
The chemical reactions and pathways involving CTP, cytidine triphosphate. (Gene Ontology, GO_0046036)
Link: http://amigo.geneontology.org/amigo/term/GO:0046036
